Relations of Homo sapiens TMPRSS2 in curated interaction databases, through Pathway Commons

TMPRSS2 interacts with AAAS (BioGRID) [PMID 34709727]; AASS (BioGRID) [PMID 34709727]; ABCE1 (BioGRID) [PMID 34709727]; ABL1 (BioGRID) [PMID 888800001025]; ACE2 (IntAct/BioGRID) [PMID 21068237]; ACSL3 (BioGRID) [PMID 34709727]; ACTBL2 (BioGRID) [PMID 34709727]; ACTN1 (BioGRID) [PMID 34709727]; ACTN4 (BioGRID) [PMID 34709727]; ADAM10 (BioGRID) [PMID 34709727]; ADAM15 (BioGRID) [PMID 34709727]; ADAMTS1 (BioGRID) [PMID 34709727]; ADIPOQ (IntAct/BioGRID) [PMID 32296183]; AFG3L2 (BioGRID) [PMID 34709727]; AIF1L (BioGRID) [PMID 34709727]; ANKLE2 (BioGRID) [PMID 34709727]; ANKRD46 (IntAct/BioGRID) [PMID 32296183]; ANO6 (BioGRID) [PMID 34709727]; APP (BioGRID) [PMID 34709727]; APRT (BioGRID) [PMID 34709727]; AQP1 (IntAct/BioGRID) [PMID 32296183]; ARL6IP5 (BioGRID) [PMID 34709727]; ARPC3 (BioGRID) [PMID 34709727]; ATP1B3 (BioGRID) [PMID 34709727]; ATP2A2 (BioGRID) [PMID 34709727].
TMPRSS2 interacts with ATP5F1C (BioGRID) [PMID 34709727]; ATP6AP2 (BioGRID) [PMID 34709727]; ATP6V1F (BioGRID) [PMID 34709727]; ATP6V1H (BioGRID) [PMID 34709727]; ATPAF2 (BioGRID) [PMID 34709727]; AUP1 (BioGRID) [PMID 34709727]; B4GAT1 (BioGRID) [PMID 34709727]; BAG2 (BioGRID) [PMID 34709727]; BANF1 (BioGRID) [PMID 34709727]; BCAP31 (BioGRID) [PMID 34709727]; BIRC6 (BioGRID) [PMID 34709727]; BMP10 (IntAct/BioGRID) [PMID 32296183]; BNIP2 (IntAct/BioGRID) [PMID 32296183]; BNIP3 (IntAct/BioGRID) [PMID 32296183]; BRICD5 (IntAct/BioGRID) [PMID 32296183]; C1QL4 (IntAct/BioGRID) [PMID 32296183]; C2CD2L (IntAct/BioGRID) [PMID 32296183]; C3orf52 (IntAct/BioGRID) [PMID 32296183]; CALM1 (BioGRID) [PMID 34709727]; CALM2 (BioGRID) [PMID 34709727]; CALM3 (BioGRID) [PMID 34709727]; CALR (BioGRID) [PMID 34709727]; CALU (BioGRID) [PMID 34709727]; CCDC115 (BioGRID) [PMID 34709727]; CCDC47 (BioGRID) [PMID 34709727].
TMPRSS2 interacts with CDH2 (BioGRID) [PMID 34709727]; CDK1 (BioGRID) [PMID 34709727]; CDK5RAP3 (BioGRID) [PMID 34709727]; CDKAL1 (BioGRID) [PMID 34709727]; CEP72 (BioGRID) [PMID 34709727]; CFHR5 (IntAct/BioGRID) [PMID 32296183]; CGRRF1 (BioGRID) [PMID 34709727]; CHPF2 (BioGRID) [PMID 34709727]; CKAP4 (BioGRID) [PMID 34709727]; CLCC1 (BioGRID) [PMID 34709727]; CLCN7 (BioGRID) [PMID 34709727]; CLEC7A (IntAct/BioGRID) [PMID 32296183]; CLGN (BioGRID) [PMID 34709727]; CLK1 (BioGRID) [PMID 26167880]; CLN6 (IntAct/BioGRID) [PMID 32296183]; CLPX (BioGRID) [PMID 34709727]; CLTA (BioGRID) [PMID 34709727]; CMTM7 (IntAct/BioGRID) [PMID 32296183]; CNBP (BioGRID) [PMID 34709727]; CNIH2 (IntAct/BioGRID) [PMID 32296183]; CNIH3 (IntAct/BioGRID) [PMID 32296183]; CNNM3 (BioGRID) [PMID 34709727]; COCH (BioGRID) [PMID 34709727]; COMTD1 (BioGRID) [PMID 34709727]; CPD (BioGRID) [PMID 34709727].
TMPRSS2 interacts with CTSD (BioGRID) [PMID 34709727]; CTXN3 (IntAct/BioGRID) [PMID 32296183]; CUL2 (BioGRID) [PMID 34709727]; CXCL9 (IntAct/BioGRID) [PMID 32296183]; CYBC1 (IntAct/BioGRID) [PMID 32296183]; DCAF1 (BioGRID) [PMID 34162861]; DCAF4 (BioGRID) [PMID 30945288]; DDOST (BioGRID) [PMID 34709727]; DDRGK1 (BioGRID) [PMID 34709727]; DDX19A (BioGRID) [PMID 34709727]; DDX20 (BioGRID) [PMID 34709727]; DDX39B (BioGRID) [PMID 34709727]; DEFB103A (IntAct/BioGRID) [PMID 32296183]; DEFB103B (IntAct/BioGRID) [PMID 32296183]; DEK (BioGRID) [PMID 34709727]; DHCR7 (BioGRID) [PMID 34709727]; DLAT (BioGRID) [PMID 34709727]; DNAH10 (BioGRID) [PMID 34709727]; DNAJA3 (BioGRID) [PMID 34709727]; DNAJB11 (BioGRID) [PMID 34709727]; DNASE2 (BioGRID) [PMID 34709727]; DNM2 (BioGRID) [PMID 34709727]; DPM3 (BioGRID) [PMID 34709727]; DSC3 (BioGRID) [PMID 34709727]; ECE1 (BioGRID) [PMID 34709727].
TMPRSS2 interacts with ECPAS (BioGRID) [PMID 34709727]; EDDM3B (IntAct/BioGRID) [PMID 32296183]; EDEM3 (BioGRID) [PMID 34709727]; EFHD1 (BioGRID) [PMID 34709727]; EGFL7 (BioGRID) [PMID 34709727]; EMC1 (BioGRID) [PMID 34709727]; EMC3 (BioGRID) [PMID 34709727]; EPPK1 (BioGRID) [PMID 34709727]; ERG28 (IntAct/BioGRID) [PMID 32296183]; ERLEC1 (BioGRID) [PMID 34709727]; ERLIN2 (BioGRID) [PMID 34709727]; ESYT1 (BioGRID) [PMID 34709727]; ETFA (BioGRID) [PMID 34709727]; FAM3C (IntAct/BioGRID) [PMID 32296183]; FAR1 (BioGRID) [PMID 34709727]; FAXDC2 (IntAct/BioGRID) [PMID 32296183]; FMC1 (BioGRID) [PMID 34709727]; FMR1 (BioGRID) [PMID 34709727]; FUCA2 (BioGRID) [PMID 34709727]; FXR2 (BioGRID) [PMID 34709727]; GANAB (BioGRID) [PMID 34709727]; GGH (BioGRID) [PMID 34709727]; GLA (BioGRID) [PMID 34709727]; GNAI2 (BioGRID) [PMID 34709727]; GNAI3 (BioGRID) [PMID 34709727].
TMPRSS2 interacts with GNB1 (BioGRID) [PMID 34709727]; GNG12 (BioGRID) [PMID 34709727]; GOLGA3 (BioGRID) [PMID 34709727]; GORASP2 (BioGRID) [PMID 34709727]; GPC4 (BioGRID) [PMID 34709727]; GPI (BioGRID) [PMID 34709727]; GRWD1 (BioGRID) [PMID 34709727]; HADHA (BioGRID) [PMID 34709727]; HADHB (BioGRID) [PMID 34709727]; HGS (BioGRID) [PMID 34709727]; HLA-A (BioGRID) [PMID 34709727]; HLA-C (BioGRID) [PMID 34709727]; HMOX2 (BioGRID) [PMID 34709727]; HNRNPL (BioGRID) [PMID 28611215]; HSD17B12 (BioGRID) [PMID 34709727]; HSP90B1 (BioGRID) [PMID 34709727]; HSPA5 (BioGRID) [PMID 34709727]; HUWE1 (BioGRID) [PMID 34709727]; HYOU1 (BioGRID) [PMID 34709727]; IGF1R (BioGRID) [PMID 34709727]; IGF2R (BioGRID) [PMID 34709727]; IGFBP5 (IntAct/BioGRID) [PMID 32296183]; IMMT (BioGRID) [PMID 34709727]; INF2 (BioGRID) [PMID 34709727]; INSR (BioGRID) [PMID 34709727].
TMPRSS2 interacts with IPO4 (BioGRID) [PMID 34709727]; IPO5 (BioGRID) [PMID 34709727]; ITGAV (BioGRID) [PMID 34709727]; ITGB1 (BioGRID) [PMID 34709727]; ITIH4 (BioGRID) [PMID 34709727]; ITM2B (BioGRID) [PMID 34709727]; JPH1 (BioGRID) [PMID 34709727]; KARS1 (BioGRID) [PMID 34709727]; KIF23 (BioGRID) [PMID 34709727]; KTN1 (BioGRID) [PMID 34709727]; LAMC1 (BioGRID) [PMID 34709727]; LAMP1 (BioGRID) [PMID 34709727]; LANCL1 (BioGRID) [PMID 34709727]; LARS1 (BioGRID) [PMID 34709727]; LMNB2 (BioGRID) [PMID 34709727]; LNPEP (BioGRID) [PMID 34709727]; LNPK (BioGRID) [PMID 34709727]; LONP1 (BioGRID) [PMID 34709727]; LRRC59 (BioGRID) [PMID 34709727]; LSG1 (BioGRID) [PMID 34709727]; MEGF8 (BioGRID) [PMID 34709727]; MET (BioGRID) [PMID 34709727]; MFSD6 (IntAct) [PMID 32296183]; MIA3 (BioGRID) [PMID 34709727]; MICOS13 (BioGRID) [PMID 34709727].
TMPRSS2 interacts with MMGT1 (BioGRID) [PMID 34709727]; MON2 (BioGRID) [PMID 34709727]; MOSPD2 (BioGRID) [PMID 34709727]; MOSPD3 (IntAct/BioGRID) [PMID 32296183]; MPDU1 (BioGRID) [PMID 34709727]; MRPL11 (BioGRID) [PMID 34709727]; MSH3 (BioGRID) [PMID 34709727]; MTHFD1 (BioGRID) [PMID 34709727]; MYH10 (BioGRID) [PMID 34709727]; MYO1B (BioGRID) [PMID 34709727]; MYO1C (BioGRID) [PMID 34709727]; MYO1D (BioGRID) [PMID 34709727]; MYO6 (BioGRID) [PMID 34709727]; NAMPT (BioGRID) [PMID 34709727]; NBEA (BioGRID) [PMID 34709727]; NDC1 (BioGRID) [PMID 34709727]; NDUFA4 (BioGRID) [PMID 34709727]; NDUFA9 (BioGRID) [PMID 34709727]; NEU1 (BioGRID) [PMID 34709727]; NGLY1 (BioGRID) [PMID 34709727]; NINJ2 (IntAct/BioGRID) [PMID 32296183]; NOMO3 (BioGRID) [PMID 34709727]; NTPCR (BioGRID) [PMID 34709727]; NUP93 (BioGRID) [PMID 34709727]; OSBPL8 (BioGRID) [PMID 34709727].
TMPRSS2 interacts with OSBPL9 (BioGRID) [PMID 34709727]; P4HA1 (BioGRID) [PMID 34709727]; PABPN1 (BioGRID) [PMID 34709727]; PDCD6 (BioGRID) [PMID 34709727]; PDCD6IP (BioGRID) [PMID 34709727]; PDHX (BioGRID) [PMID 34709727]; PDIA4 (BioGRID) [PMID 34709727]; PDZD8 (BioGRID) [PMID 34709727]; PELP1 (BioGRID) [PMID 34709727]; PFKL (BioGRID) [PMID 34709727]; PFKP (BioGRID) [PMID 34709727]; PGAP2 (IntAct/BioGRID) [PMID 32296183]; PGRMC1 (BioGRID) [PMID 34709727]; PLD3 (BioGRID) [PMID 34709727]; PLLP (IntAct/BioGRID) [PMID 32296183]; PLN (IntAct/BioGRID) [PMID 32296183]; PLP1 (IntAct/BioGRID) [PMID 32296183]; PLP2 (IntAct/BioGRID) [PMID 32296183]; PLXNA2 (BioGRID) [PMID 34709727]; PLXNA3 (BioGRID) [PMID 34709727]; PLXNB2 (BioGRID) [PMID 34709727]; PON2 (BioGRID) [PMID 34709727]; PPA1 (BioGRID) [PMID 34709727]; PPP1R9B (BioGRID) [PMID 34709727]; PRKDC (BioGRID) [PMID 34709727].
TMPRSS2 interacts with PSMD7 (BioGRID) [PMID 34709727]; PTCH1 (IntAct/BioGRID) [PMID 32296183]; PTK7 (BioGRID) [PMID 34709727]; PTTG1IP (IntAct/BioGRID) [PMID 32296183]; PVR (BioGRID) [PMID 34709727]; QARS1 (BioGRID) [PMID 34709727]; QSOX2 (BioGRID) [PMID 34709727]; RAB10 (BioGRID) [PMID 34709727]; RAB18 (BioGRID) [PMID 34709727]; RAB1B (BioGRID) [PMID 34709727]; RAB21 (BioGRID) [PMID 34709727]; RAB3GAP1 (BioGRID) [PMID 34709727]; RAB6A (BioGRID) [PMID 34709727]; RACGAP1 (BioGRID) [PMID 34709727]; RBM14 (BioGRID) [PMID 34709727]; RBM15 (BioGRID) [PMID 34709727]; RBM33 (BioGRID) [PMID 34709727]; RCN1 (BioGRID) [PMID 34709727]; RHOA (BioGRID) [PMID 34709727]; RPA1 (BioGRID) [PMID 34709727]; RPA2 (BioGRID) [PMID 34709727]; RPA3 (BioGRID) [PMID 34709727]; RPN1 (BioGRID) [PMID 34709727]; RPN2 (BioGRID) [PMID 34709727]; RRM2B (BioGRID) [PMID 34709727].
TMPRSS2 interacts with SAFB (BioGRID) [PMID 34709727]; SAP18 (BioGRID) [PMID 34709727]; SCARB2 (BioGRID) [PMID 34709727]; SCD (IntAct/BioGRID) [PMID 32296183]; SDF2 (BioGRID) [PMID 34709727]; SEC16A (BioGRID) [PMID 34709727]; SEC22A (IntAct/BioGRID) [PMID 32296183]; SEC22B (BioGRID) [PMID 34709727]; SEC23A (BioGRID) [PMID 34709727]; SEC23B (BioGRID) [PMID 34709727]; SEC23IP (BioGRID) [PMID 34709727]; SEC24A (BioGRID) [PMID 34709727]; SEC24B (BioGRID) [PMID 34709727]; SEC31A (BioGRID) [PMID 34709727]; SEC61A1 (BioGRID) [PMID 34709727]; SELENOK (IntAct/BioGRID) [PMID 32296183]; SERPINA1 (IntAct) [PMID 33741941]; SERPINH1 (BioGRID) [PMID 34709727]; SFTPC (IntAct/BioGRID) [PMID 32296183]; SFXN1 (BioGRID) [PMID 34709727]; SLC25A1 (BioGRID) [PMID 34709727]; SLC25A11 (BioGRID) [PMID 34709727]; SLC25A13 (BioGRID) [PMID 34709727]; SLC25A24 (BioGRID) [PMID 34709727]; SLC35A1 (IntAct/BioGRID) [PMID 32296183].
TMPRSS2 interacts with SLC38A7 (IntAct) [PMID 32296183]; SLC7A5 (BioGRID) [PMID 34709727]; SLIT2 (BioGRID) [PMID 34709727]; SMC2 (BioGRID) [PMID 34709727]; SMIM1 (IntAct/BioGRID) [PMID 32296183]; SMPD4 (BioGRID) [PMID 34709727]; SPINT2 (BioGRID) [PMID 34709727]; SPTB (BioGRID) [PMID 34709727]; SPTBN2 (BioGRID) [PMID 34709727]; SRPRA (BioGRID) [PMID 34709727]; STAM2 (BioGRID) [PMID 34709727]; STBD1 (BioGRID) [PMID 34709727]; STC2 (BioGRID) [PMID 34709727]; STOML2 (BioGRID) [PMID 34709727]; STX5 (BioGRID) [PMID 34709727]; STX7 (IntAct/BioGRID) [PMID 32296183]; STX8 (IntAct/BioGRID) [PMID 32296183, 34709727]; SUPT16H (BioGRID) [PMID 34709727]; SYNE1 (BioGRID) [PMID 34709727]; SYNE2 (BioGRID) [PMID 34709727]; TFAM (BioGRID) [PMID 34709727]; TFRC (BioGRID) [PMID 34709727]; TGFBR1 (BioGRID) [PMID 34709727]; TMEM106B (BioGRID) [PMID 34709727]; TMEM11 (IntAct/BioGRID) [PMID 32296183].
TMPRSS2 interacts with TMEM120B (IntAct/BioGRID) [PMID 32296183]; TMEM128 (IntAct/BioGRID) [PMID 32296183]; TMEM199 (BioGRID) [PMID 34709727]; TMEM218 (IntAct/BioGRID) [PMID 32296183]; TMEM222 (IntAct/BioGRID) [PMID 32296183]; TMEM229B (IntAct/BioGRID) [PMID 32296183]; TMEM243 (IntAct/BioGRID) [PMID 32296183]; TMEM60 (IntAct/BioGRID) [PMID 32296183]; TMEM79 (IntAct/BioGRID) [PMID 32296183]; TMEM86A (IntAct/BioGRID) [PMID 32296183]; TMEM86B (IntAct/BioGRID) [PMID 32296183]; TMOD3 (BioGRID) [PMID 34709727]; TMX1 (BioGRID) [PMID 34709727]; TNF (IntAct/BioGRID) [PMID 32296183]; TOMM22 (BioGRID) [PMID 34709727]; TP53 (BioGRID) [PMID 34709727]; TPM4 (BioGRID) [PMID 34709727]; TRAP1 (BioGRID) [PMID 34709727]; TRIM13 (BioGRID) [PMID 34709727]; TTC13 (BioGRID) [PMID 34709727]; TUFM (BioGRID) [PMID 34709727]; TWF1 (BioGRID) [PMID 34709727]; UBA2 (BioGRID) [PMID 34709727]; UBR4 (BioGRID) [PMID 34709727]; UBXN4 (BioGRID) [PMID 34709727].
TMPRSS2 interacts with UFL1 (BioGRID) [PMID 34709727]; UPK2 (IntAct/BioGRID) [PMID 32296183]; VAMP5 (IntAct/BioGRID) [PMID 32296183]; VAPA (BioGRID) [PMID 34709727]; VDAC1 (BioGRID) [PMID 34709727]; VDAC2 (BioGRID) [PMID 34709727]; VDAC3 (BioGRID) [PMID 34709727]; VEZT (BioGRID) [PMID 34709727]; VKORC1 (IntAct) [PMID 32296183]; VRK2 (BioGRID) [PMID 34709727]; WRN (BioGRID) [PMID 34709727]; XPO5 (BioGRID) [PMID 34709727]; XPOT (BioGRID) [PMID 34709727]; YARS1 (BioGRID) [PMID 34709727]; YTHDF2 (BioGRID) [PMID 34709727]; YTHDF3 (BioGRID) [PMID 34709727]; ZDHHC17 (BioGRID) [PMID 34709727]; ZFPL1 (IntAct/BioGRID) [PMID 32296183].